Vitamin B12 intake 100013 raw
Homo sapiens, Enrichr library UK Biobank GWAS v1

Set type: genes mapped to variants associated with a trait
Resource: https://www.ukbiobank.ac.uk/tag/gwas/

Genes (15):
- ADGRB3 (adhesion G protein-coupled receptor B3)
- FBXO15 (F-box protein 15)
- ITGA2 (integrin subunit alpha 2)
- KATNAL1 (katanin catalytic subunit A1 like 1)
- KCNT2 (potassium sodium-activated channel subfamily T member 2)
- LINC02897 (long independently transcribed non-coding RNA 2897)
- MYC (MYC proto-oncogene, bHLH transcription factor)
- NKAIN2 (sodium/potassium transporting ATPase interacting 2)
- NRXN1 (neurexin 1)
- PPP2R5A (protein phosphatase 2 regulatory subunit B'alpha)
- SEMA6B (semaphorin 6B)
- TACC1 (transforming acidic coiled-coil containing protein 1)
- TMEM121 (transmembrane protein 121)
- TRIM60 (tripartite motif containing 60)
- YWHAH (tyrosine 3-monooxygenase/tryptophan 5-monooxygenase activation protein eta)
